Organism: Homo sapiens
Source: Rat Genome Database disease ontology annotations
Evidence codes: EXP inferred from experiment; IAGP association of genotype and phenotype

Genes annotated directly (1):
- FLNB (filamin B): EXP from CTD; IAGP from ClinVar; IAGP from OMIM; 2 more

Disease: Boomerang dysplasia
An osteochondrodysplasia that is characterized by severe dwarfism, dislocated joints, club feet, distinctive facies and dysplastic tubular bones with boomerang-like bowing, has material basis in heterozygous mutation in the FLNB gene on chromosome 3p14.
Identifier: DOID:0050680
Synonyms: boomerang-like skeletal dysplasia; dwarfism with short, bowed, rigid limbs and characteristic facies; Piepkorn dysplasia
Parent terms: is a osteochondrodysplasia; is a Facies; is a Dwarfism
